Disease: papillary carcinoma
Species: Homo sapiens
Database: Alliance of Genome Resources disease annotations
Description: A carcinoma that is derives from epithelial cells with finger like projections.
Identifier: DOID:3113
Synonyms: papillary carcinomas
Parent terms: is a carcinoma; is a squamous cell neoplasm
Child terms with annotated genes: papillary renal cell carcinoma (4)
Evidence codes: IEP expression pattern

Associated genes (2):
- KISS1R (KISS1 receptor): marker, IEP PMID:11994395
- VEGFC (vascular endothelial growth factor C): marker, IEP PMID:12203051

Further genes annotated to more specific terms (4):
- MET (MET proto-oncogene, receptor tyrosine kinase)
- MIR210 (microRNA 210)
- MYC (MYC proto-oncogene, bHLH transcription factor)
- PRCC (proline rich mitotic checkpoint control factor)
